# Human poliovirus 1 Mahoney VP1 protein

Organism: Homo sapiens
Source: Enrichr library Virus-Host PPI P-HIPSTer 2020
Set type: human proteins that interact, or are predicted to interact, with a virus or viral protein
Resource: http://phipster.org/

Genes (42):
SUMO2, YWHAZ, FN1, ATM, ELAVL1, ARHGEF4, STAT3, BRCA1, YWHAB, PSMC2, BAG3, STAT1, ARRB2, GRB2, PAICS, CTNNB1, EP300, CD4, YWHAQ, TAP2, PSMC1, VCAM1, PSMC4, TERF1, YWHAE,
SRC, TERF2, SFN, VCP, PFAS, YWHAG, CSNK2A1, ATAD3A, ATP1B1, ICAM1, RUVBL1, PVR, YWHAH, CD8A, LILRB1, NPM1, TK1
